Relations of Homo sapiens BNC2 in curated interaction databases, through Pathway Commons

BNC2 interacts with BRCA2 (BioGRID) [PMID 27433848]; CHCHD10 (IntAct/BioGRID) [PMID 28514442, 33961781]; CHCHD2 (BioGRID) [PMID 33961781]; IRF6 (IntAct/BioGRID) [PMID 21903422]; LMO1 (IntAct/BioGRID) [PMID 32296183]; RB1 (BIND/HPRD) [PMID 15949438]; TP53 (BioGRID) [PMID 32807901]; VIRMA (BioGRID) [PMID 29507755]; ZDHHC5 (IntAct) [PMID 31402609].